Compound: CIPEPOFOL
Species: Homo sapiens
Database: Probes & Drugs

Targets (16):
- GABRA1 (gamma-aminobutyric acid type A receptor subunit alpha1): agonist; drug target
- GABRA2 (gamma-aminobutyric acid type A receptor subunit alpha2): agonist; drug target
- GABRA3 (gamma-aminobutyric acid type A receptor subunit alpha3): agonist; drug target
- GABRA4 (gamma-aminobutyric acid type A receptor subunit alpha4): agonist; drug target
- GABRA5 (gamma-aminobutyric acid type A receptor subunit alpha5): agonist; drug target
- GABRA6 (gamma-aminobutyric acid type A receptor subunit alpha6): agonist; drug target
- GABRB1 (gamma-aminobutyric acid type A receptor subunit beta1): agonist; drug target
- GABRB2 (gamma-aminobutyric acid type A receptor subunit beta2): agonist; drug target
- GABRB3 (gamma-aminobutyric acid type A receptor subunit beta3): agonist; drug target
- GABRD (gamma-aminobutyric acid type A receptor subunit delta): agonist; drug target
- GABRE (gamma-aminobutyric acid type A receptor subunit epsilon): agonist; drug target
- GABRG1 (gamma-aminobutyric acid type A receptor subunit gamma1): agonist; drug target
- GABRG2 (gamma-aminobutyric acid type A receptor subunit gamma2): agonist; drug target
- GABRG3 (gamma-aminobutyric acid type A receptor subunit gamma3): agonist; drug target
- GABRP (gamma-aminobutyric acid type A receptor subunit pi): agonist; drug target
- GABRQ (gamma-aminobutyric acid type A receptor subunit theta): agonist; drug target
